Relations of Homo sapiens USP50 in MSigDB transcription factor motif sets, through Pathway Commons

USP50 has its expression controlled by FOXO4; PAX4.